Gene set: SF1
Species: Homo sapiens
Database: Harmonizome dataset MotifMap Predicted Transcription Factor Targets
Description: splicing factor 1. This gene encodes a nuclear pre-mRNA splicing factor. The encoded protein specifically recognizes the intron branch point sequence and is required for the early stages of spliceosome assembly. Alternate splicing results in multiple transcript variants. [provided by RefSeq, May 2010] (NCBI Entrez Gene Database, 7536)
Set type: transcription factor
Association: target gene-transcription factor associations predicted using known transcription factor binding site motifs
Measurement: association by computational motif search

Genes (788):
TRDMT1 VWA8-AS1 NOS2 CACNB2 PGAM1 ABAT MIR4774 EPHA7 ACO2 HAUS4 GRIA2 IL13 SNORD61 RAD54L2 MIR3126 WDFY3-AS2 FBXL22 SLC25A41 TMEM86A WBP1L HTR3A PIK3C3 ITPKA CELA3B SYNGR1
SLC5A7 NKAIN3 OSBPL3 PTCH1 SEZ6L SYT17 FLYWCH1 MIR125B1 LMOD2 HIGD2A MAPRE2 BEND6 DHX35 GK CDC25C MICOS10-NBL1 HOXD10 COX4I1 ADCK1 TRIM47 CNTF SLC38A3 ATP5MC1 ATP6V1B1 PCGF5
LIPH TOGARAM2 KCNK2 SIRT7 MIR148B FANCG POMGNT1 CABP7 CAPN13 MIR4505 HSD3B7 RPRD2 CDH20 B3GALT1 DAGLA GABARAPL1 SPAG8 FCER1G PKD1L2 SF1 MICAL1 MIR3940 APBB1 PTPA FGR
ELMO2 GAD1 KRT23 SLC8A3 IDH3A GAS1 JHY SRGAP2C TBXAS1 SLC10A7 ABHD17C PLCXD2 BANF1 MIR320A ANKFY1 NUDT9P1 LMO7 MIR5088 COMTD1 CD1A KLHDC2 DLGAP4 SEC61A1 TUBA1C THADA
PIK3CB FLII LINC00222 JAK3 ZBTB43 CALM3 TLX2 ABCG2 SEMA4B CDHR1 UTRN SYT16 RAI1 APLP2 TUBB3 KIRREL3-AS3 SAFB MAPK13 MIR670 COX4I2 ITGA5 SDK1 SQSTM1 PIK3R3 EPS8L2
HK1 ATP6V0A1 SLC16A5 MIR2681 PHF12 HMGB3 SOAT2 ZNF597 LHX5 PSMB9 MIR4779 ADCYAP1R1 PALM2AKAP2 BSN OLFML2A VAMP2 PCDH15 GMPPA GRIP1 PSORS1C3 SHANK3 MARCHF5 CBR4 PAX3 NCOR1
CEPT1 STK32A MB21D2 ATP2B1-AS1 TBX18 COX7B RHOT1 USHBP1 HOOK2 TRAF3IP3 STAMBPL1 LOC100652770 TMEM52 TRPM8 SH2B1 MIR4270 ARPC1A MIGA2 MAST4 SPACA1 ACTN2 DEXI YY1P2 PKN1 PDE4D
CLIP1 LOC642366 SPIN1 SPEG NAV1 ZUP1 ARHGAP15 DHRS11 PDHX MIR208A HOMER2 DAPK2 CYC1 GAD2 UBE2M SKOR2 SLC40A1 NDUFAF5 RAPGEF5 RECQL5 MLLT3 ARHGAP31 MIR641 RGS14 PDLIM7
TMEM35A VASP IK CDS1 ZNF609 HPX SNTG1 ZBTB48 ATP5F1C TIMM17A TGIF1 SNORD45A P2RX1 NEFH NTNG2 PAX9 NTMT1 RPS6KA1 KIAA0586 WDR88 TBKBP1 CARD19 SUPT3H URB2 CKB
ABLIM3 RRAD GALNT1 TOMM40 TBC1D15 TFAP2A NRAP C5orf63 FBLIM1 NLGN3 SPATA1 CHI3L1 RAP2C CA7 SAMD10 CAMTA1 SRMS NR1D1 AMIGO3 MAP3K3 SRGAP2B CNTN2 SEL1L BMP5 RIN2
TMEM72 YWHAH COL6A4P1 TIAM1 EPB41L2 INPP5J MGA ALG3 TMEM8B MIR208B ZDHHC1 DLGAP3 PPM1B MAP4 HERC3 LINC00923 STPG2-AS1 GLRX5 TFF3 SNORA30 TEX41 FGD5 FBXW4 TRIM67 SEMA4G
PDE8A RIMS1 POLR3H BFSP2 TMIGD1 FAM53C ITGB7 FDFT1 SGCB FBXO34 ZRANB1 CARMIL2 GABPA CD79B CYP21A2 NDUFS2 COX6A1 PRND SERPIND1 FAM81A CHST11 MADD PLXNC1 ZNF697 PITX2
BOLA3-DT RUSC2 LHB CALU PPP6R3 ALDOA DPYS SETD5 LAMB2 MCRIP2 LINC00486 PKP4 HSPE1-MOB4 FBXL17 AOC2 KCNH1 CACNA1G-AS1 ARSB TH PDE1C SBF2-AS1 CLEC11A AIFM3 ARHGEF33 NUMA1
PRKAA2 CKMT1B SRGAP2 KCNS2 DLGAP1-AS1 POLR3GL AUP1 CSF3R CACNG1 CAST KCNJ2 IDH3B PPP1R16B RPH3A DOK5 HDAC10 SNPH RARA CSF1R PEX6 NRAV CDKL5 TAOK2 SEM1 SNX27
LINC00649 MIR4679-1 MAL AMD1 GMFG MIR759 U2SURP NCAN H3-3A MIR548H3 CRTC3 KLF7 GARIN1B DEPDC5 KIF5A ADGRB3 WTAP PABPC1L ZNF638 PRDM11 ARHGAP24 MIR3917 CLDN14 SLC17A6 IQCJ
ZEB2 KCNIP3 MAP7D1 CUL9 RBX1 TRIM32 DRAP1 SSH1 TUBGCP6 DAB2IP MAP3K2 SLC6A12 HAVCR2 NALF2 LAMB1 KCNJ15 FLJ13224 MIR2278 NFASC SMAD1 MAP2K7 RNF148 BICC1 RAD51D SNORD45B
PDE6B SPOP ARNT2 COX5B NDUFB5 CYP1A2 EPHB2 TRIP11 SYNCRIP SFRP2 KCTD21 DENND1B CORO2B ZNF710 SCARNA17 LURAP1 HOXA13 MITF E2F4 KCNK1 MYH7B PARPBP INSRR CYP19A1 TET2
FGFR4 KCNMB2 GSN MIR4803 MRPL48 SCRN1 ZNF592 SERPINA5 GPR61 MTCH1 HOXC9 CELF2 FKBP15 NDRG4 MIR3684 TRAC ATP6V0C ZDHHC23 TMEM43 STS KMT5C IQGAP2 NPTN PDZD7 NOS3
CD1D KREMEN1 GLOD5 MRPL10 ADCY4 MIR4318 NR4A1 SLC30A7 BCDIN3D-AS1 NAXE PRKAG3 RIPK3 PCDH19 MIR603 RANBP1 CELA3A NAV2 MIR196A2 EGOT LIPC UNC5D WNK4 MGST3 CYB561D1 HOXC10
MICOS10 AK5 MIR548Q LAMTOR1 CNTLN NCLN FMNL1 MAP3K7CL OR51E1 LOXL4 XPC SNORD59A CBFA2T2 ELP5 MIR1226 NRSN2 RIPPLY1 SNN WWC1 SORT1 SLC4A8 GDPD1 ATP1B1 FARSB CCDC136
RNASEH2C NPTX2 FIGN NRXN3 SLC6A2 CHL1 TP53AIP1 PPFIA2 RND3 THSD7B KIAA1217 CASP16P NPR1 PPIF RDH8 AKNA FERMT2 USP25 NTF3 KRT10-AS1 LOC645434 FAM199X LINC00924 TLN1 PRDM6
MSI2 AMPD3 LRRC7 NTPCR SLC2A4 KCNAB1-AS2 SPTBN4 NFYC NRP1 MTX2 NCDN OVOL1 VPS13D BTBD8 PCNX2 TSG101 ADAM33 EDIL3 BATF ORAI1 SERPINI1 MED27 RSF1 CCNE1 CHGA
OXGR1 NHSL3 CHTOP CTDSPL2 UBA1 STK16 ATP2A1 MAST2 CHCHD10 ERN1 GC HES1 LARP1 CKMT1A MLIP GAPDH EPN3 WWP1 ATL1 SERPINF1 MAGI1 MAPK8IP3 KCTD2 ZDHHC24 SNHG7
SHTN1 LINC00326 MDH1 CLDN19 LMBR1L HOXD-AS2 ARAP1 SH3GL2 SH3BP2 UCHL1 ACTL6B LURAP1L PTPRJ PATJ GPR52 HSD11B2 ADPGK-AS1 TRIM73 LAS1L TRAF5 TOX2 OIP5-AS1 MEI1 LIN28B DDRGK1
MARCHF3 CLUL1 INCA1 MIR190B CA2 AMHR2 EXOC3L1 KCNQ2 PALD1 COL6A6 CDK16 VSNL1 CTRC LINC00640 PDXK MAP1B SIPA1L1 STOML1 SUSD3 SLC37A2 MSANTD3 GOLT1A FOSL2 ADORA1 TRAIP
SLC16A3 CNGA4 ADGRG1 ZFP3 IP6K3 OTUB2 PPP2R5A EYA4 HOXA4 TSPAN19 ABTB2 ASB15 NECTIN3 LOC149950 KCNK17 MIR9-2 SPMIP5 TMEM161B-DT SFXN5 BRD2 PGGHG DYNLL2 USP8 PNOC PRKG1
NDRG2 MIR218-2 NANOG FHOD3 NRG1 CTDSP1 RGS3 MBD5 ZBTB5 KLHL30 ACD MGRN1 USP5 S100A4 RALGAPB RXRB PITX1 MEIS1 MIR196B PC HSPE1 FGFR2 KIAA1614 MBD6 NDFIP1
TBC1D9B ST8SIA1 MRPL22 AMPD2 MIR4655 RNF139 CCDC50 CDH13 CPB1 RNF123 KRTAP16-1 SLC22A4 DMTN MIR4785 RP1 FUNDC2 ATP6AP1 CHRD LOC100288911 MST1R ELF5 MIR548M FSTL3 IQCJ-SCHIP1 SIK2
TLE1 ITIH3 PGM1 GJB1 TFEB DES C2orf80 ATP5F1B PACSIN3 EOMES ITGAX ESRRA CES2 LINC00951 MIB1 CHAT DCTN1 SLC9A2 ROCK2 SNORA10 ST6GALNAC5 GNAI2 PCNX3 TLCD5 SLCO3A1
TAB1 SOX2-OT GRIK4 AGL FOXN3-AS2 PRMT8 KRT86 CHD2 DIO1 MAPK8IP1 RASAL1 NCAM1 PDIA3 TMEM131L MAP3K13 SLC25A47 PRR19 KLHL36 CX3CL1 IL13RA2 RXFP4 TMOD1 PTPN22 NYAP1 RUFY3
NXPH4 NELFE FARSA NYNRIN SLIT3 GRIK1 HRH2 CAVIN3 WASL PCSK6 GABRA2 EPHA5 TARBP2 MIR548AL PNRC1 HOXC13 CASK PLEKHD1 BAHD1 TBC1D24 SCAF4 SP4 OXR1 FBH1 SLC6A17
GRIA3 COA3 DCLK2 HNRNPL MTNAP1 TACR1 PPP1R3F CATSPER4 NDP COQ9 PRLR NTRK2 SEMA3F
